Organism: Mus musculus
Source: Mouse Genome Informatics, Mammalian Phenotype annotations of single-gene genotypes

Genes whose perturbation gives this phenotype (19):
- Ndfip1 (Nedd4 family interacting protein 1): Ndfip1<Gt(RRD002)Byg>/Ndfip1<Gt(RRD002)Byg> PMID:17137798
- Esr1 (estrogen receptor 1 (alpha)): Esr1<tm1Ksk>/Esr1<tm1Ksk> PMID:12603601; Esr1<tm1Ksk>/Esr1<tm1Ksk> PMID:9647203
- Esr2 (estrogen receptor 2 (beta)): Esr2<tm1Unc>/Esr2<tm1Unc> PMID:12603601
- Alox15 (arachidonate 15-lipoxygenase): Alox15<tm1Fun>/Alox15<tm1Fun> PMID:17043146
- Spta1 (spectrin alpha, erythrocytic 1): Spta1<sph-ha>/Spta1<sph-ha> PMID:1934076; Spta1<sph>/Spta1<sph> PMID:7059672
- Fnip1 (folliculin interacting protein 1): Fnip1<m1Btlr>/Fnip1<m1Btlr> PMID:27303042
- Btk (Bruton agammaglobulinemia tyrosine kinase): Btk<xid>/Btk<xid> PMID:3875649
- Ar (androgen receptor): Ar<Tfm>/Y PMID:9647203
- Ptpn2 (protein tyrosine phosphatase, non-receptor type 2): Ptpn2<tm1Mtr>/Ptpn2<tm1Mtr> PMID:22590589; Ptpn2<tm2.1Ttig>/Ptpn2<tm2.1Ttig> PMID:22590589
- Ociad1 (OCIA domain containing 1): Ociad1<tm1.1Msin>/Ociad1<tm1.1Msin> PMID:30952670
- Bnip3l (BCL2/adenovirus E1B interacting protein 3-like): Bnip3l<tm1.1Gwd>/Bnip3l<tm1.1Gwd> PMID:17420462
- Zfpm1 (zinc finger protein, multitype 1): Zfpm1<tm1.1Esv>/Zfpm1<tm1.1Esv> PMID:20010697
- Igh (immunoglobulin heavy chain complex): Igh<tm3Tim>/Igh<+> PMID:16204304; Igh<tm3.1Tim>/Igh<+> PMID:16204304
- Ptch2 (patched 2): Ptch2<tm1Dgen>/Ptch2<tm1Dgen>
- Cd151 (CD151 antigen): Cd151<tm1Lka>/Cd151<tm1Lka> PMID:15199151
- Slc4a1 (solute carrier family 4 (anion exchanger), member 1): Slc4a1<tm1Dmb>/Slc4a1<tm1Dmb> PMID:17715300
- Flt3 (FMS-like tyrosine kinase 3): Flt3<tm1.1Dosm>/Flt3<+> PMID:24255108
- Ncor2 (nuclear receptor co-repressor 2): Ncor2<tm1Rev>/Ncor2<tm1Rev> PMID:24191050
- Il2 (interleukin 2): Il2<tm1Hor>/Il2<tm1Hor> PMID:7489743

Further genes annotated to more specific terms (137):
- Hoxa9 (homeobox A9)
- Atr (ataxia telangiectasia and Rad3 related)
- Alo1
- Sipa1 (signal-induced proliferation associated gene 1)
- Relb (Relb proto-oncogene, NFKB subunit)
- Kit (Kit proto-oncogene receptor tyrosine kinase)
- Rnf8 (ring finger protein 8)
- Lig1 (ligase I, DNA, ATP-dependent)
- Procr (protein C receptor, endothelial)
- Jam3 (junction adhesion molecule 3)
- Nlk (nemo like kinase)
- Jam2 (junction adhesion molecule 2)
- Pclaf (PCNA clamp associated factor)
- Spp1 (secreted phosphoprotein 1)
- Usp1 (ubiquitin specific peptidase 1)
- Son (Son DNA binding protein)
- Mpzl3 (myelin protein zero-like 3)
- Rag2 (recombination activating gene 2)
- Csf1 (colony stimulating factor 1 (macrophage))
- Irf8 (interferon regulatory factor 8)
- Hip1 (huntingtin interacting protein 1)
- Sod2 (superoxide dismutase 2, mitochondrial)
- Timp1 (tissue inhibitor of metalloproteinase 1)
- Hbb (hemoglobin beta chain complex)
- Abcc10 (ATP-binding cassette, sub-family C member 10)
- Myc (Myc proto-oncogene, bHLH transcription factor)
- Prkdc (protein kinase, DNA activated, catalytic polypeptide)
- Syk (spleen tyrosine kinase)
- Flt3l (FMS-like tyrosine kinase 3 ligand)
- Bmi1 (Bmi1 proto-oncogene, polycomb ring finger)
- Sh2b3 (SH2B adaptor protein 3)
- Ly6a (lymphocyte antigen 6 family member A)
- Rel (Rel proto-oncogene, NFKB subunit)
- Gnrh1 (gonadotropin releasing hormone 1)
- Cnn2 (calponin 2)
- Samd9l (sterile alpha motif domain containing 9-like)
- Cdkn2c (cyclin dependent kinase inhibitor 2C)
- Il7r (interleukin 7 receptor)
- Mdm2 (MDM2 proto-oncogene)
- Lig4 (ligase IV, DNA, ATP-dependent)
- Prf1 (perforin 1 (pore forming protein))
- Tnfaip3 (tumor necrosis factor, alpha-induced protein 3)
- Trat1 (T cell receptor associated transmembrane adaptor 1)
- Ccnd3 (cyclin D3)
- Rpl27a (ribosomal protein L27A)
- Arhgap1 (Rho GTPase activating protein 1)
- Htr3a (5-hydroxytryptamine (serotonin) receptor 3A)
- Zfp36l2 (zinc finger protein 36, C3H type-like 2)
- Bcl6 (B cell leukemia/lymphoma 6)
- Tle4 (transducin-like enhancer of split 4)
- Cd47 (CD47 antigen (Rh-related antigen, integrin-associated signal transducer))
- Mir146 (microRNA 146)
- Atf4 (activating transcription factor 4)
- Nfkbia (nuclear factor of kappa light polypeptide gene enhancer in B cells inhibitor, alpha)
- Fes (Fes proto-oncogene, tyrosine kinase)
- Cyp19a1 (cytochrome P450, family 19, subfamily a, polypeptide 1)
- Arid5b (AT-rich interaction domain 5B)
- Pgm3 (phosphoglucomutase 3)
- Uros (uroporphyrinogen III synthase)
- Asxl1 (ASXL transcriptional regulator 1)
- Ifng (interferon gamma)
- Smap1 (small ArfGAP 1)
- Dst (dystonin)
- Zfand2b (zinc finger, AN1 type domain 2B)
- Kat6a (K(lysine) acetyltransferase 6A)
- Ccne1 (cyclin E1)
- Rasa3 (RAS p21 protein activator 3)
- Sirt6 (sirtuin 6)
- Cebpb (CCAAT/enhancer binding protein beta)
- Il7 (interleukin 7)
- Tnfrsf11a (tumor necrosis factor receptor superfamily, member 11a, NFKB activator)
- Cebpa (CCAAT/enhancer binding protein alpha)
- Id1 (inhibitor of DNA binding 1, HLH protein)
- Esrra (estrogen related receptor, alpha)
- Diaph1 (diaphanous related formin 1)
- Npm1 (nucleophosmin 1)
- Trp53 (transformation related protein 53)
- Nudt15 (nudix hydrolase 15)
- Elavl1 (ELAV like RNA binding protein 1)
- Dcc (DCC netrin 1 receptor)
- Cxcr4 (C-X-C motif chemokine receptor 4)
- Clspn (claspin)
- Rbl1 (RB transcriptional corepressor like 1)
- Tet2 (tet methylcytosine dioxygenase 2)
- Ebf1 (early B cell factor 1)
- Phf20 (PHD finger protein 20)
- Cebpe (CCAAT/enhancer binding protein epsilon)
- Ninl (ninein-like)
- Fancc (Fanconi anemia, complementation group C)
- Sharpin (SHANK-associated RH domain interacting protein)
- Jak2 (Janus kinase 2)
- Pbx1 (pre B cell leukemia homeobox 1)
- Gab2 (growth factor receptor bound protein 2-associated protein 2)
- Hoxb4 (homeobox B4)
- Meis1 (Meis homeobox 1)
- Serpini2 (serine (or cysteine) peptidase inhibitor, clade I, member 2)
- Lcn2 (lipocalin 2)
- Csf3r (colony stimulating factor 3 receptor)
- Rps12 (ribosomal protein S12)
- Tnfsf11 (tumor necrosis factor (ligand) superfamily, member 11)
- Gja1 (gap junction protein, alpha 1)
- Rhbdf1 (rhomboid 5 homolog 1)
- Hax1 (HCLS1 associated X-1)
- Chordc1 (cysteine and histidine rich domain containing 1)
- Myb (Myb proto-oncogene, transcription factor)
- Inpp5d (inositol polyphosphate-5-phosphatase D)
- Socs1 (suppressor of cytokine signaling 1)
- Tomm5 (translocase of outer mitochondrial membrane 5)
- Il31ra (interleukin 31 receptor A)
- Dkc1 (dyskeratosis congenita 1, dyskerin)
- Ifngr1 (interferon gamma receptor 1)
- Gata1 (GATA binding protein 1)
- Tal1 (T cell acute lymphocytic leukemia 1)
- Brca2 (breast cancer 2, early onset)
- Cacna1a (calcium channel, voltage-dependent, P/Q type, alpha 1A subunit)
- Rad50 (RAD50 double strand break repair protein)
- Itgb2 (integrin beta 2)
- Phf19 (PHD finger protein 19)
- Alo2
- Picalm (phosphatidylinositol binding clathrin assembly protein)
- Rbm38 (RNA binding motif protein 38)
- Rassf2 (Ras association (RalGDS/AF-6) domain family member 2)
- Slc37a4 (solute carrier family 37 (glucose-6-phosphate transporter), member 4)
- Ikzf1 (IKAROS family zinc finger 1)
- Dpp3 (dipeptidylpeptidase 3)
- Fubp1 (far upstream element (FUSE) binding protein 1)
- Babam1 (BRISC and BRCA1 A complex member 1)
- Pfdn1 (prefoldin 1)
- Adar (adenosine deaminase, RNA-specific)
- Bub1b (BUB1B, mitotic checkpoint serine/threonine kinase)
- Crebbp (CREB binding protein)
- Rps27l (ribosomal protein S27-like)
- Spi1 (Spi-1 proto-oncogene)
- Abl1 (Abl proto-oncogene 1, non-receptor tyrosine kinase)
- Cxcl12 (C-X-C motif chemokine ligand 12)
- Egr1 (early growth response 1)
- Runx2 (runt related transcription factor 2)

Phenotype: abnormal bone marrow cell number
increased or decreased number of cells that make up the core cavities of bones when compared to controls
Identifier: MP:0000172
Parent terms: is a abnormal bone marrow cell morphology/development
Child terms with annotated genes: absent common myeloid progenitor cells (15); increased bone marrow cell number (50); decreased bone marrow cell number (85); abnormal myeloid cell number in bone marrow (6)
